Disease: severe combined immunodeficiency due to DCLRE1C deficiency
Species: Homo sapiens
Database: GenCC gene-disease validity submissions
Identifier: MONDO:0011225

Genes (1):
- DCLRE1C (DNA cross-link repair 1C): definitive (autosomal recessive, Ambry Genetics); definitive (autosomal recessive, ClinGen) PMID:9705945 PMID:11336668; strong (autosomal recessive, Labcorp Genetics (formerly Invitae)) PMID:21664875 PMID:26123418; supportive (autosomal recessive, Orphanet) PMID:12055248; 2 more
